# Membrane Raft (GO:0045121)

Organism: Homo sapiens
Source: Enrichr library GO Cellular Component 2026
Set type: genes annotated to a Gene Ontology cellular component
Resource: http://www.geneontology.org/

Genes (179):
TGFBR1, ARC, JAK2, MS4A4A, SLC6A4, FLOT1, MS4A1, AKAP5, STX12, TEX101, ERLIN2, SELPLG, PRKACA, CBLC, EZR, ABCG2, TEK, FYB2, SORBS1, CAVIN2, MAPT, PROM2, GP6, SLC1A2, PLPP1,
LDHB, TNFRSF1B, RECK, SULF1, SLC39A6, ADD2, GPRC5B, RFTN1, EEIG1, ANGPT1, EGFR, FAS, MAL2, SHH, MYADM, VDAC2, ADCY2, KDR, ATP1A1, CLN6, NFAM1, CD8A, PGK1, CD244, CHRNA3,
PTPRC, STAC2, CHRNB2, CLIP3, CAV1, MYO1C, ADCY8, MAL, ACE2, GPM6B, LAMTOR1, TLR6, TNF, TPP1, MME, ITGB1, ARID3A, CAPN2, CR1, CTSD, GDPD5, PRKAR2A, MLC1, CD55, TLR2,
CAVIN1, PRKAR1A, KCNQ1, ZAP70, CHRNA7, PPP2CA, TGFBR2, FAIM2, PLPP3, NTSR1, CAV3, P2RX1, SKAP1, CD36, STOML2, NPHS2, NOS1, SERPINH1, TNFRSF10A, LAT2, SRC, GAB2, TRABD2B, S100A10, ITGB2,
ABCA1, CLN3, MALL, SELE, PDPN, PLSCR1, RAP1B, RAP2B, STOM, CBL, RIT2, BTK, LCP2, CD79A, SLC9A1, STIM1, DLC1, LAT, KCNA5, VCL, CRIPTO, CARD11, GPC1, SDCBP, PI4K2A,
DLL1, ORAI1, CBLB, AHNAK, ERLIN1, TREM2, RTN4RL2, ADAM17, DMD, PPT1, SLC6A3, CD48, TRABD2A, PAG1, PPP2R1B, ITGAM, TNFRSF11A, ANXA13, RTN4R, CXADR, PLCG2, KCND2, ASAH2, GJA1, CD14,
LRP4, PRNP, ANXA2, CD24, FYN, PIKFYVE, LCK, GHSR, TLR1, CD177, ATP2B4, KCNE3, IL6ST, CD44, CD4, THY1, HYAL2, LYN, ITLN1, FURIN, LAX1, CD226, PRTN3, TNFRSF1A, ARID3C,
APP, LYPD4, CAV2, PSEN1
